Organism: Candida albicans SC5314
Source: Gene Ontology annotations
Aspect: molecular function
Evidence codes: IBA biological aspect of ancestor; IEA electronic annotation

Genes annotated directly (4):
- CAALFM_C113650CA (uncharacterized protein): enables, IBA
- CAALFM_C300170CA (uncharacterized protein): enables, IEA
- DOM34: enables, IEA
- ERF1 (translation termination factor eRF1): enables, IEA

Further genes annotated to more specific terms (77):
- AGE1 (Age1p)
- AGE2 (Age2p)
- AGE3 (Age3p)
- ASC1 (40S ribosomal protein RACK1)
- BEM2 (Bem2p)
- BEM3 (Bem3p)
- BUB2 (Bub2p)
- BUD2 (Bud2p)
- BUD5 (Ras family guanine nucleotide exchange factor)
- CAALFM_C101840CA (uncharacterized protein)
- CAALFM_C109320CA (uncharacterized protein)
- CAALFM_C114020WA (uncharacterized protein)
- CAALFM_C202840CA (uncharacterized protein)
- CAALFM_C202870WA (TRAPP complex core subunit)
- CAALFM_C207620WA (uncharacterized protein)
- CAALFM_C301070CA (uncharacterized protein)
- CAALFM_C302080WA (uncharacterized protein)
- CAALFM_C305510WA (uncharacterized protein)
- CAALFM_C307170CA (GTPase-activating protein)
- CAALFM_C405790WA (transport protein particle complex II subunit)
- CAALFM_C500760WA (Rab GTPase-activating protein)
- CAALFM_C601380CA (Ran GTPase-binding protein)
- CAALFM_C601480WA (uncharacterized protein)
- CAALFM_C701660CA (uncharacterized protein)
- CAALFM_C702090CA (uncharacterized protein)
- CAALFM_C702780WA (Ran guanyl-nucleotide exchange factor)
- CAALFM_C703480WA (Arf family guanine nucleotide exchange factor)
- CAALFM_CR01490CA (Arf family guanine nucleotide exchange factor)
- CAALFM_CR03960CA (uncharacterized protein)
- CAALFM_CR05900WA (uncharacterized protein)
- CAALFM_CR07190WA (uncharacterized protein)
- CAALFM_CR07470WA (guanine nucleotide exchange factor)
- CAALFM_CR08290WA (uncharacterized protein)
- CAALFM_CR08680CA (uncharacterized protein)
- CAALFM_CR10390WA (TRAPP subunit)
- CDC24 (Rho family guanine nucleotide exchange factor)
- CSC25 (Ras family guanine nucleotide exchange factor)
- DCK1 (guanine nucleotide exchange factor DCK1)
- DCK2 (Dck2p)
- EFB1 (translation elongation factor 1 subunit beta)
- GCD1 (translation initiation factor eIF2B subunit gamma)
- GCD6 (translation initiation factor eIF2B catalytic subunit epsilon)
- GCD7 (translation initiation factor eIF2B subunit beta)
- GCN3 (translation initiation factor eIF2B subunit alpha)
- GDI1 (Gdi1p)
- GEA2 (Arf family guanine nucleotide exchange factor)
- GVP36 (Gvp36p)
- GYP1 (Gyp1p)
- GYP2 (Gyp2p)
- GYP5 (Gyp5p)
- GYP7 (Gyp7p)
- GYP8 (Gyp8p)
- IQG1 (Iqg1p)
- IRA2
- LRG1 (Lrg1p)
- LTE1
- MON2 (Mon2p)
- NPR2 (nitrogen permease regulating protein)
- PFY1 (profilin)
- RDI1 (Rdi1p)
- RGA2 (Rga2p)
- RGD1 (Rgd1p)
- RGD3 (Rgd3p)
- RNA1 (GTPase-activating protein)
- ROM2 (Rho family guanine nucleotide exchange factor)
- SAC7 (Sac7p)
- SEC12 (Sec12p)
- SEC2 (guanine nucleotide exchange factor)
- SEC23 (GTPase-activating protein)
- SEC7 (Arf family guanine nucleotide exchange factor)
- SRO77 (putative Rab GTPase-binding protein)
- SST2 (GTPase-activating protein)
- TIF5 (translation initiation factor eIF5)
- TSC2 (Tsc2p)
- TUS1 (Rho family guanine nucleotide exchange factor)
- VPS9
- YRB1 (Ran GTPase-binding protein)

GO term: GTPase regulator activity
Binds to and modulates the activity of a GTPase.
Identifier: GO:0030695
Parent terms: is a nucleoside-triphosphatase regulator activity
Child terms with annotated genes: guanyl-nucleotide exchange factor activity (32); GDP-dissociation inhibitor activity (8); GTPase activator activity (38)
